Organism: Homo sapiens
Source: Enrichr library Virus-Host PPI P-HIPSTer 2020
Set type: human proteins that interact, or are predicted to interact, with a virus or viral protein
Resource: http://phipster.org/

Genes (45):
AP2A1, ATM, BAG3, BRCA1, CBX5, CD8A, CDK2, CFTR, CSNK2A1, CTNNB1, CUL1, CUL3, DIAPH1, EGFR, ELAVL1, EP300, ESR1, EZR, F2, FASLG, GRB2, GSK3B, HSP90AA1, HSP90AB1, PAICS,
SFN, SRC, SRPK2, STAT1, STAT3, TERF1, TERF2, TK1, TP53, TRAF2, TRIB3, VARS1, VCAM1, VCP, YWHAB, YWHAE, YWHAG, YWHAH, YWHAQ, YWHAZ

Gene set: Norovirus Hu/GI.2/Leuven/2003/BEL full_polyprotein 1..1788
